Relations of Homo sapiens SOCS5 in curated interaction databases, through Pathway Commons

SOCS5 interacts with AGO2 (BioGRID) [PMID 32155348]; ALK (IntAct/BioGRID) [PMID 14968112]; APP (BioGRID) [PMID 21244100, 21832049]; CASP3 (IntAct/BioGRID) [PMID 21988832]; COL6A1 (BioGRID) [PMID 33391546]; CUL5 (IntAct/BioGRID) [PMID 28514442, 33961781]; DCUN1D1 (IntAct/BioGRID) [PMID 21145461]; DDX39A (BioGRID) [PMID 32393512]; EGFR (BioGRID/HPRD) [PMID 15590694, 15695332, 22973453]; ELOC (IntAct) [PMID 16643902]; ERBB2 (BioGRID) [PMID 22973453]; ERBB3 (BioGRID) [PMID 22973453]; ERBB4 (BioGRID) [PMID 22973453]; IL4R (BioGRID/HPRD) [PMID 12242343, 19879803]; KIT (IntAct/BioGRID/HPRD) [PMID 14707129, 24728074]; MET (IntAct/BioGRID) [PMID 24728074]; NPM1 (IntAct) [PMID 14968112]; PRKAB1 (BioGRID) [PMID 31900314]; RNF7 (BioGRID) [PMID 33961781]; STAT1 (BioGRID) [PMID 33391546]; TMBIM1 (BioGRID) [PMID 21988832]; TRIM25 (BioGRID) [PMID 29117863]; UBC (BioGRID) [PMID 23314748].